Organism: Aspergillus nidulans FGSC A4
Source: Gene Ontology annotations
Aspect: molecular function
Evidence codes: IBA biological aspect of ancestor; IEA electronic annotation

Genes annotated directly (1):
- ANIA_04462: enables, IBA; IEA

GO term: pyruvate carboxylase activity
Catalysis of the reaction: ATP + bicarbonate + pyruvate = ADP + 2 H+ + oxaloacetate + phosphate.
Identifier: GO:0004736
Parent terms: is a ligase activity, forming carbon-carbon bonds
